# ZNF420 (zinc finger protein 420)

Organism: Homo sapiens
Source: ChEA3 tissue library, liver
Content: genes co-expressed with the factor in samples of this tissue

Co-expressed genes (300):
MORC3, POLR2M, CDC14A, AASDHPPT, ASF1A, RO60, ZNF573, ING3, TBC1D23, NEDD1, AGTPBP1, ZNF583, ZNF17, STK4, ZNF708, PPP1R12A, LINS1, ZNF148, OSGEPL1, ZNF845, MCPH1, ZCCHC7, EDRF1, NEK1, DNAJB14,
RP11-705C15.2, PIBF1, POT1, CDC40, ZNF585A, RP11-366M4.11, SMG1P2, ZNF567, RNF138, ZNF225, ZNF879, ZNF569, GABPA, NPAT, SRBD1, ASNSD1, G2E3, ZNF627, MARCHF7, RAD17, MTERF1, EPS15, STXBP5, ACAP2, TTC21B,
PRKCQ, MATR3, CELF2, CTDSPL2, GTF2H1, DCP2, MTF2, FGFR1OP2, STX17, CCP110, TMX1, ZNF594, PTPN4, RAB28, PGGT1B, ZNF235, DPP8, CEP20, LIN54, OSTM1, ACTR6, SASS6, ZNF699, CARNMT1, ORC3,
CREB1, TRNT1, RHOT1, ZNF260, BBS12, CAPZA1, C21orf91, ATAD2B, LRIF1, ZBED5, SRFBP1, RNF6, RBM18, SMC5, CENPC, MIS18BP1, ERCC8, POLK, PRKCB, CAB39, CEP57L1, RESF1, FYTTD1, PNRC2, DCUN1D1,
ARMC8, RSBN1, ZNF548, ZNF227, SNW1, ZNF136, ZNF772, RP11-293A21.2, HMGB1, SMARCA5, API5, USP33, RMI1, THAP1, ST8SIA6, ZNF45, OPA1, ZMYM5, TOPORS, CBLL1, GPR174, SP4, GPR18, SMARCAD1, MOB1A,
CHD9, CNOT7, CDKN2AIP, MTREX, STAU2, RBM12B, THUMPD1, ZSCAN12, WRN, OBI1, PTPN7, ZNF800, FOXN2, ZNF568, PDS5B, GTPBP8, OSBPL8, PHF6, PDCD4, GNG2, RNASEL, SNX16, GPR65, PRR4, SHOC2,
TAF1B, ERI1, RP11-849H4.2, ZBTB35, ZNF256, STAM, KIAA1586, GNPDA2, PMAIP1, TRIM61, ZNF175, HAUS3, STRN, AGGF1, LNPEP, RASGRP1, SPIN4, JAK2, APLF, MFAP3, KRABD5, ABRAXAS1, SLC71A1, ZNF678, ZNF22,
ZNF12, SMIM8, NCBP1, RAB39B, FAM204A, ERCC6L2, SEPTIN7, ATM, TAF7, LRRCC1, HAUS6, ZNF559-ZNF177, SH2D1A, SENP6, ICE2, MAT2B, ZNF28, SP3, APC, NUDT21, RP11-674I16.1, REST, ZNF721, SACM1L, ZBTB34,
WDSUB1, KRIT1, GIN1, CWC22, DCK, ANKRD27, WDR48, ZCCHC10, ARHGAP15, RCHY1, DHX29, ZNF140, AMZ2, SDAD1, ARMC1, BNIP2, PPIP5K2, CCDC18, MPHOSPH9, ZNF253, STXBP3, ZRANB2, NSUN3, ZNF776, CSNK1A1,
IKZF1, ST7L, FPGT, CSNK1G3, ATP11B, RBM41, PPP2R3C, TEC, ZNF625, PIAS1, ZNF141, PDCL, SPTLC1, CASP3, ITGA4, RBBP4, ZZZ3, ZNF792, AGPAT5, PALB2, PIK3C3, PIGK, BLZF1, GMCL1, ARK2N,
HLTF, SNX2, PDIK1L, USP44, ZNF286A, SHLD3, MLC1, CYTL1, ZNF790, NUP107, TOX, RP11-673E1.3, DDX20, POLE3, NOL11, TEX10, CEP120, ATP7A, ZMYM4, CYLD, STK17A, ZNF121, SPATA9, SPAST, ZNF317,
NEK7, ZNF549, ZNF484, MYNN, TMOD3, SCYL2, ANXA2R, HSPD1P11, KLRC4-KLRK1, CTCF, PTP4A2, CEP135, ZNF649, RIOK2, ZNF671, PRMT9, FNBP1P1, KDM5A, BACH1, TGS1, CTC-359D24.3, RB1, VPS4B, GTF3C3, RPS6KB1
